Organism: Homo sapiens
Source: Harmonizome dataset GeneSigDB Published Gene Signatures
Set type: PubMedID
Association: gene-PubMedID associations by PubMedID of publication reporting gene signature
Measurement: association by data aggregation

Genes (2121):
SLC13A1 MNS1 EMC2 S100A9 VCX3B COL16A1 PRKAA2 CYP26B1 RAB11FIP1 HERC5 CYP2J2 DNAJB5 S100A12 HCRTR2 ULBP1 TNFRSF9 KLC4 MAGIX PTPRG LAPTM5 LCOR GUCY1B1 GFOD1 HBE1 ANGPTL3
EHF PALM2AKAP2 SPEN FMO1 BBOX1 CRABP2 ZMYND10 RHBDL2 KCNQ1DN EDN1 BGN HOXA1 ENC1 CLDN7 FKBP14 KLF12 SOX4 ITGB6 H2BC21 G6PC1 TSPAN6 STXBP6 FRMD1 AGTR2 TRAK2
TFDP2 KRTAP9-9 CEACAM7 TCN2 GTF3C4 KIF3B GJB6 PARD3B CNN1 MTTP STK11 CLDN4 KIAA0319 MCL1 SERPINA1 GRIK4 LGALS2 IGFLR1 LGSN MIR601 PTPRT CD14 SLAMF7 PPP1R10 C19orf73
SLC39A6 SCNN1D OR2W1 ITIH5 OSMR GM2A BIK MTARC2 MAGEA11 C1orf54 CELP AMDHD2 WAS SMPX GPNMB RAB27B PPFIA2 LILRP2 MEOX1 CHRM5 RRAGD GPR37 IVD MMP16 CD69
C3AR1 EDN2 TMEM14A GUCY1A2 QPCT ENPP3 GLP1R COLEC10 PLCB4 INPP4A DUSP8 CD1C EPN2 FGF9 SLC67A1-AS TNFSF4 GDF2 USP18 IL1R1 IQCH REPS2 CCDC7 P3H4 THEM4 GTF3C3
ALK KCNK3 LRRC31 SLC4A7 MYL4 FAM107A CPM DCC OLFML3 DNMT3A DGKI MPO TNK2 DRD5 ULK2 CD48 FRMD4A CER1 HTN3 SLC30A10 LINC01565 ALDH1A1 LMO4 SMC2 CLDN9
HAMP KCNN1 DNTTIP2 POU4F3 PI15 JAG1 B3GALNT1 GIMAP5 EPHA7 CMAHP CGREF1 UGGT2 MC3R NR4A3 RAP1GDS1 HDAC4 GCGR TCEAL4 HPD RAB31 C1orf21 UPK3B ARHGEF15 SSPN PLXNC1
PLN PDGFRA ADH1B SLC35G6 NEDD9 F13B RAB6B ITGA2B SMPDL3B PTK2B ITGB4 NOS1 CHRNA10 DCHS2 CYBRD1 HBS1L CNTNAP2 PEX14 ALOX15 ADAMTS1 GJB2 PKD2L2 BRD3OS PLIN3 PLCD1
SYNDIG1 ACP5 JADE2 MPZL2 EMCN PRRG2 RARA GSKIP SFTPA2 COL5A2 MTARC1 ARHGAP15 ANP32CP CD8A RDH16 MAP1B IL9 CLEC4A STS PRSS8 LHPP ATP1B2 GABRA5 GCG RFX4
FBXL18 SERPINE1 EFTUD2 AGER ARHGDIG PTGDS CCDC25 BRCC3 ANKRD1 OR2C1 WFDC1 TBXT TXNDC2 DYNLT3 ZNF419 KCTD14 SNX16 CA2 CAPN2 SCGB2A2 RFK LINC00474 GSDME SLC27A6 CDON
OXTR GPR39 VTCN1 NKX6-1 SNAP25 VCAN EDDM3B EDN3 HIVEP3 NTN1 ARHGAP26 RHOU IQCE LORICRIN AGBL2 CAP2 CFP CD9 CPB1 ESR2 LYVE1 UGT2B4 RPP25 SCG2 HSD17B6
PTPRF ZNF334 PLEKHA6 SPAG4 SLC31A1 SLIT3 TRIM23 ERRFI1 RHOB MMP19 KLF3 DIO1 LHX4 IGF1 FXYD3 SLC7A5 PPEF2 RFC3 RCAN2 ADRB1 ANK3 GNG4 PODNL1 MYO10 PYCR3
VPS4B MED21 UBE2B SPACA1 PDE6C SETBP1 ITGA11 DNASE1L2 ACSM3 BTN3A2 TNFRSF1B EPS15P1 ID3 LOXL2 DOC2A B4GALT4 ARHGAP24 TTR CIRBP DHDH S100A7 SLC22A2 GRIK1-AS2 MACROD2 NMB
OR10H2 ABCC2 H1-5 OR12D3 OPRK1 FNDC8 SV2A TF CCKBR H2BC10 OAS2 TRIM2 CENPE TPM4 TULP1 SMARCA1 CYP3A4 CHRNB2 DPYSL3 OR3A3 CAMP DRD4 P2RY14 PCDHA9 ZNF117
IGF2-AS ZBTB43 BIN1 RAB25 IL10RA SLC1A4 PNMT PDLIM4 PSORS1C2 SLC38A2 CABP1 IFIT5 OR1F1 GPR22 EYA2 ITGBL1 SERPINA10 KCNK12 PRR16 FOSL2 HES1 INPP1 LRRC40 RAB14 TMEM106B
THRSP SUSD4 H2BC5 FOXD1 NKX2-2 PLA2G2F CEACAM4 MED6 NEK11 RNASET2 CBLB UNC5C NDST3 PLOD2 MN1 SLAMF9 MFSD6 TBCCD1 CEP104 CAMK2B SLC2A6 PADI4 CNBD2 ITGA5 SS18
CHL1 SLC25A27 DDX3Y CLCA3P PRDM16 SH3BGRL3 VAV2 METTL2A ARMC8 OPRM1 HSD17B14 H2BC11 STAT4 SRC APOL6 TREM2 BECN1 SLC14A2 CDH12 NOX3 CCDC102B HNF1A KLRC4 HPCAL4 ASB9
TES CLCA2 CD86 ZNF101 CACNG1 MECP2 DHH GALR2 PLCD3 CLMN BICD1 ANGPTL7 MT2A SNAP29 HSFX1 IER5 SAMD9 CFTR ATP6V1A P2RY10 PPP1R3D ST8SIA3 IL1RAP CCNP PITX3
GZMA IRAK3 TAP1 GFRA3 SNCAIP TMEM160 KCNC4 DSCR4 SPIN2A DTX1 TNFRSF11B SERPINB7 ZER1 LAX1 GH2 LCAT BCO1 SSH3 KCNE4 YY1 RBMS1 RTP3 SMAD7 ESRRG PLAA
GABBR1 APOD GYS1 PTPRN2 CP GRIA4 ACSF2 LUZP1 IL2 TGFBR2 EPS8L3 BPESC1 P3H3 SLURP1 PMEL RTN4R P2RX3 SIX3 NKX2-5 SPATA6L ADGRB3 ACTL6B CHI3L1 INS MAGEH1
PDLIM2 RS1 FABP4 TP53TG1 ANG CAV1 COL19A1 ST3GAL1 FSCN3 GFER PACS1 ZIC3 RAP2B ORM2 RHO SULT1E1 RUFY3 MMP23B MSH4 RIOK3 GPR26 KLHL41 IGFBP4 TRHDE SPATA25
DIS3 DES TPM1 CCND2 TNS1 HHLA2 STX11 KDM5B MROH9 KCNMB4 ALDH2 LDLR MAGI1 ARPP21 ZNF214 ISG15 CCL7 JUN APOC3 ISG20L2 WNT5B TMSB10 DUSP19 NOX1 ZNF442
CRISP2 KLK3 MLNR TAF8 BTNL2 SALL1 GPR55 CALB2 ATMIN RIPK1 TMPRSS5 H3C1 RGCC PHF21B DSG2 STAU2 KCNMB3P1 KRT31 PLEK RPS4Y1 CXCL16 MEI1 NLRP3 TDRD1 ARL11
MYF6 GCHFR PSPH BLVRA SGK2 TCF21 INSL3 ACAA2 CCN3 CACNA1I SLAMF8 YME1L1 IL6 NOTCH3 TBX3 ABCB11 MMP10 CD5 ACKR5 FXYD6 FOXH1 RASSF8 THBS1 SEMA3B CENPC
CUL2 OLAH STATH DDX25 KCNC1 AFM HP IFNG TAC1 CXCL6 CITED1 PAX3 HTR1A HOXB1 IFNA21 H2BC6 SYT1 PTPRH ATL1 POU5F1B EDNRB CDC50A MYEF2 PRKAG2 BPY2C
OTC FGF14 GLRB MEOX2 MAPKAPK5 DMRT2 COBLL1 FBXO22 IFIH1 CXCL10 CLDN8 NIP7 LPAL2 PDE10A AP3B2 ATP2B2 MYOZ1 SNORA32 CASKIN1 MRPL20 ANKRD40CL HPSE2 GEMIN7 FCN3 SFRP4
LANCL1 PARVA ATF5 IMPG2 PLA2G1B HS2ST1 ASCL1 CYP2B6 TSKS GAPDHS CNN3 PRDM14 SSTR3 NEIL3 DPEP3 ACSL3 TNFRSF10B FOXI1 HOXD4 IL5 NIBAN1 ADPRH OR2J2 CWH43 TUBB1
SLN TFEC CCR3 RARB VDR JHY APPBP2 OR1A1 LUZP4 GRK5 KCNQ3 KBTBD11 ARID1A SLIT1 ABCG2 FUT1 DPF1 SLPI VPS53 PDPN RHBDF1 MLLT3 TRIM16L KCNC3 SPATA1
KIR3DL2 DLC1 CORO1A HIP1 H2BC7 CELF4 BMX DACT1 JUND NAV2 SLC4A8 FOXC1 IL18BP TACSTD2 NOTCH2 RBM26 KCTD17 ART5 SLC39A8 NPY1R MOAP1 RAB17 CDH15 MAGEB1 C4BPB
TOM1 ACER1 COMP DIRAS2 EGR3 GATA3 TAS2R9 EXTL1 HSBP1 IFNA17 ADORA1 TCL1B ZNF613 CDCP1 PRKX BRINP1 GLRX3 ZRSR2P1 IL6ST TULP2 CSPG5 PSPN GDF5 HEMK1 FECH
ZNF536 MFAP2 ROBO1 SLC22A7 FLNB CENPQ KIR2DL1 NT5E RIPOR2 RBL1 KLK9 NUAK1 PPP1R9A AMOTL2 HSF2BP KTN1 UPK1B KCNMA1 KIAA0087 TESPA1 VWA7 RECK FAIM2 SRD5A3 WDR41
GABRG2 CD38 TIMP1 MAF FLVCR1 TSPAN31 MYCN CHIT1 CCDC106 EPHX2 SLC19A4P EXTL3 VRK1 BMP10 CDC42BPB MAPKAPK5-AS1 TMEFF1 NPFFR2 PRRX2 CCNJ GLRX GNRHR2 IL1R2 ACTN4 PTCH2
LRRC1 SERPINB3 LRRC32 C1S CBX8 BPI IL4R VGLL1 SOCS2 MYH3 GYS2 CSF1R MYO18A GTF2A1 RNASEH2B RTN1 HEXA NOVA2 CH25H TIMD4 GPRC5B ALX3 TEKT2 ZNF222 ADH6
LLGL1 GPR19 PGR ALOX12 SRI PVALB CFAP46 HSPA6 WIPF1 NR4A1 BNC2 ZBTB38 SNCB DPYD HAND2 MRNIP KLK15 EML2 CLIC3 CDC42EP3 TREML2 WWP2 CD74 GAD2 GRM1
GPR161 RNF32 UPB1 GASK1B EIF3A TMEM53 CHMP3 NPEPL1 IKZF2 IRS1 TNFAIP3 SLC44A4 SERPINB5 MGMT CASQ2 NBEA PTGS2 NFKBIL1 TLR7 SPRR2G CTSW CYP4F11 APOL3 ACSL5 THTPA
ARL6IP4 CDKAL1 PCDHB13 DSG1 CNPPD1 HAS1 TH AP4E1 DCLK1 TNFRSF12A CST8 ZNF444 PNLIPRP1 UBE2W OR3A1 NDST4 BCL11A DEF6 CEL H4C5 G2E3 TFAP2C SMOC1 OSBP2 PCBP3
POU1F1 DAB2 OR1A2 ZFHX3 PRELP GOLT1B TOX SOX13 ADGRG2 DLG3 RCAN3 SLCO1B3 CCR2 SGPL1 TCF7 FAT1 TSPAN2 H4C9 TSHB SH2D3C MAL KLK13 SERPINI1 ECM2 FAM135B
FOCAD PNMA8A ITGB7 PAEP KCNE1 SLC52A1 EIF4E NPPB TRIM17 IL18RAP ARHGEF4 ITGAX ST18 EPHA3 NFYB HLF RCVRN PYGM PNRC1 TMEM156 ADIRF KIAA0319L WDR82 SNTG1 SLC2A4RG
CDS1 FARP1 PTK6 AKAP11 TNNC2 APPL1 BACE1 KRT33B OXGR1 CHRNA1 PON1 H1-2 IGF2R DDAH1 SLC27A4 SLC16A4 GRAP2 PROM1 RP1 LGALS13 APLP2 DBF4B ZNF430 HLCS KRTAP5-9
CILP GJA4 CEP290 SMR3B KHDRBS3 HEYL GSTA3 P2RY13 DOP1B ACTN2 MS4A3 GOLGA4 ZSCAN10 VGLL3 ENPP1 TMEM62 RABL2B CRBN IGF1R LRRC7 ADORA3 NFATC2 UGT2A3 B3GALT5 PRDM12
MET PEX12 CPLANE1 COL15A1 H2BC12 DEPP1 GUSBP3 UTP14C SPARCL1 TSR1 LGALS3BP BCL6 SIRPA SENP7 C7orf25 HOXA5 GRM3 ZNF341 CC2D1A ZNF324 BCL3 DAZ4 DCUN1D1 EIF2S1 H3C2
TDO2 CXCL1 AANAT SLC22A17 ITPR2 ZNF671 PPP2R5A GABRB1 GFRA2 CDSN MNX1 FOSL1 IL21R IL10RB KCNA5 APOBR CHRM3 MTM1 CTNNAL1 CAV3 JUP CDO1 UCP3 MFAP5 REG1A
ADH4 ZNF557 NCOA3 TLR2 TNFSF10 PLEKHH3 DEGS1 HRH4 SDC4 CELSR3 HAO1 PCSK5 DRC2 ANGPTL1 SOX17 CYP4F3 COL7A1 NCF2 HP1BP3 STAP1 PKD1L1-AS1 RETREG1 CD1E RAB38 NANOG
GPR83 ARHGEF9 RASSF1 FCMR PDGFRL TJP3 PBX1 GNMT ELANE KLF5 CD44 NPR3 HACD1 SMC3 CD3G NREP KIF16B FOXF1 HSD11B1 ZNF667 CHRNB1 CHRNA3 CRYAA CLU BATF
DUSP1 IFT57 C5AR2 RXRA GAD1 SCN3B EIF5 ADH1A TNFRSF11A PLCB2 NHERF4 DHRS2 LRRK1 KCNJ4 SLC23A2 PDGFC CLDN18 COPA CD5L GHRH UGT2B17 DDC PLAC8 HPN ITGA4
DIAPH3 ZNF124 GPC1 IL20RA ZNF267 OR3A2 TGDS SLC6A5 MRPS10 EPAS1 MYO3A GAS2L1 KLHL2 TENM1 MAGEA5P TRIM29 THRA LAMC1 ANGPTL2 SDC3 CYFIP2 SLC5A2 FXYD7 MLANA SSX5
CAV2 FZD10 MYH13 EPO CCR8 SOX14 IL13RA2 TTPA TUBA1A RB1CC1 ZNF711 RIT2 TCL1A LAMA4 MSI1 HDAC9 MAOA H2BC3 CNGA3 NABP2 RGS11 FBN1 RBP1 RALGPS2 COA1
PHACTR2 CLDN5 CYP1A1 SST FAM13A IGFBP7 PRKCE GPR21 PIBF1 ZNF142 IFT25 CSMD1 TG KCND2 COLEC12 SYNRG GPR4 FBXO17 BTG4 MDM2 LRRC15 NR2E3 PRL RUNX1T1 DPYSL4
CHRM4 GFI1 CLCA4 CRMP1 HSD3B1 NDN SCTR CAMK1D CRYGB S100A11 RFPL1 CTNNBIP1 DNAJC15 VAV3 NELL1 CYP11A1 SERPINA5 AMN TXK ARHGAP28 DIAPH1 THBS4 KCNV1 MAFB HBZP1
SHCBP1L ADCY10 ZNF329 ANKMY1 GMPR GPR65 CYP2E1 NID2 KLK7 H2BC17 ADCY9 HACL2 TRO CD160 GDNF MAP4K2 TSPY6P APBB1 PRR5L MMP12 ADAMTSL1 DELE1 KRT15 SON TSC22D3
F8 SPTAN1 RAB5A HMGN5 LZTS1 ARHGEF38 GGPS1 BATF3 CCDC85B ADAMTS2 SEMA3E H3C11 TRPV4 MED1 PCK1 IL36A CXCR4 GPR3 APC CSRNP3 SSTR1 ALOX5 PRKACG MERTK MAPK13
ZSCAN16 OR11A1 DST TSGA13 CYP11B2 DELEC1 C1QA PKDREJ LCP2 CD3D EMP1 REG1CP LTA DCAF10 ELK1 HIC1 CAMSAP1 CACNG5 PLCH2 MREG CAPN5 ANKRD26 KRT18 LANCL2 CD3E
MBNL3 CD93 ADM ZNF623 SYN1 LCN2 UCHL1 TAS2R10 BCL11B ACACB NR0B1 CDKN2B SULT1C2 MCF2L GTF2H3 CLIC5 HAPLN1 DLK1 EZR CHST5 SPTA1 ZNF134 MAGEC1 VAPB NTF4
PITPNC1 PSKH2 CRYAB WDHD1 GIP USP9Y HERC6 CA1 MSTN FGF10 CRTAM TBX4 DUSP21 ATRX ZNF230 H2BC9 CHST2 ZFP64 CDH9 SLC38A4 NTHL1 PSMB9 SSTR5 TRPV5 SLC26A4
ALDOB UBE2G2 H4C12 SGK3 H2AC7 TBC1D29P DPP6 SEC14L2 PHC1 S100P KCNJ16 SLC12A6 BCAS4 CXCR3 CLN8 ZNF211 RAB20 H2AC16 F2R PTPRZ1 TNFSF12 PAPSS2 DYNC1I1 PAQR5 TRRAP
IGFBP1 CADPS2 KMO ID1 COL1A2 SLC25A31 GPR137B HEY1 SFXN3 TTC23 SLC14A1 MAS1 WDR59 H2AC14 TTC3 PAK6 MAPK4 CCR1 HMGCS1 NR0B2 AIM2 CCNJL STK16 SLC26A3 BRDT
POU2F3 NEUROD1 IFT74 F5 KCNG1 CIC PARP11 SERPING1 HRK ACAP1 ATXN7 MAGEB4 ADAM30 PRDM9 PTPN14 H2BC14 HOXA13 OTUD6B OPA3 EDNRA SLC1A7 DCLRE1C LEF1 TMEM132A PPP1R3B
MAML1 PSIP1 TRH EP300 GALR1 STEAP4 FAM135A SHMT1 PHYH MTMR8 WWTR1 KRT6A ANKRD55 NEURL1 TRIM26 ABCF2 TCP11 NGFR KIAA0408 GPR35 POPDC3 EPHB6 SH3TC2 TGFBR3 FOXB1
BACH2 TAFAZZIN LPAR5 AQP6 POPDC2 MSH2 IL18 FSD1 PARP16 ENO2 BLK FABP1 GAS7 ACADS ADAM28 HCK TPO COL5A1 SPAG8 RRAD SOX11 ISL1 CREM GPRIN2 ANGPT2
FCGR3B PLEKHB2 TIMM10B NOL4 MEP1B POMZP3 PREX2 DBT MS4A6A GPX5 TMEM127 PTPRR PTPN21 FERMT1 USP2 ZNF750 EFNB2 AADAC MS4A7 SMPD3 DENND2D DRD1 EIF2S2 C5AR1 LINC01590
APOM CALD1 NAALADL1 CXCL8 HNF4G LGALS7B VSNL1 NIPAL3 TNS3 H2AC19 PATJ PGM1 RNASE4 PRAF2 GIMAP1 OR2S2 RAB28 NRL PHLDA1 PBX3 CSF3R KRT19 NDRG1 LDB2 CD209
TAPBPL ITGA7 EFCAB14 EFCAB13 GBP2 CDKL1 SLC6A12 TNFRSF21 KCNH1 BNIPL ENAH TEP1 CR1 CENPF CORO7 GLRA1 TLL1 POMC DOK3 CSF2RB GPR45 SERPINF1 FOLR3 RASL12 CXCL13
TBC1D7 TYROBP SEMA6D DUSP5 GCAT LILRA6 NKG7 SERPINI2 CSPG4 TRPC5 AQP4 GPR85 P2RX1 PTGER1 LAMC2 PROC SEC22C CLEC5A CCR7 MVD PAFAH2 HTR1D APOL4 MTA2 PHLDA2
NAB2 GALNS AEBP1 CADM3 TAL2 CACNB3 PLSCR4 CEP135 HERC4 COL3A1 SELENOP BEND5 EDA GRIA1 AMELX SRPX GRIN2C NEFL TAF7L AMHR2 CLEC2B MYBPH FAM110D EGR1 KIF14
NTS ASIC4 LIMA1 SOX9 NPBWR2 SGCB IER2 PKD1L1 ZNF446 KLF2 NGF PDE6H MUC4 NUDT5 CYP4B1 TNFRSF1A MAPRE3 OPCML LIF CEMIP2 CFAP44 MEST IL20 NNMT CES1
ADAM12 MACROD1 HILPDA PCDHB9 GREM2 TMPRSS2 SELENBP1 SPAST L2HGDH CABYR ARHGAP25 GRIN2D MPPED2 IPO9 SLC12A4 RAB29 SULT1C4 FPR2 RGS5 PLEK2 AK5 EMILIN1 NIPSNAP1 KLHL29 KLF13
PYGB ABCA8 HTRA1 TAF1A CRCT1 CATSPERG HYDIN CCN2 ASXL2 PMS2P3 PLEKHA4 NID1 FLRT1 DCX ARL14 TIGD6 MMP7 ATXN1 DDX3X FOS KLF6 BCAM GPR183 SLC22A5 MMP28
FOSB ATP6V1B1 CBX6 HIVEP2 E2F2 KLHL7 PPP1R2 C1orf116 RGR POF1B KIAA0040 KCNJ15 CFI ALDH3B2 ST8SIA4 GSTA1 RPL3L BDKRB2 CTNNA3 PLAT C1QB RASAL2 GNA14 KRCC1 ZNF559
PDLIM5 FGFR2 MAGI2 CFAP45 RARG LDOC1 SIX6 GATA6 SOX1 TRAK1 KRT13 ZNF235 PRF1 FZD6 ESF1 USH2A AK1 SOX21 PRAMEF14 PDE4B CLEC12A SLC12A8 CUZD1 ALOXE3 RAB3B
WDR33 SOX5 PLEKHS1 IL6R RNF17 HOXA4 GREM1 RBP2 SPOCK3 PBOV1 BARX1 SUFU IL15 NLRC4 TUBB2A MAP3K14 PTPRK LRP12 NEUROG1 GALNT4 CD1D CYBB H3C7 CHST3 SGSH
ANP32D SYT5 DEPDC1 PDZK1 STAG2 DZANK1 SLC18A2 FBXL7 ADAM8 KCNQ4 CUL5 PLA2G15 SNRPD1 PPARGC1A MOCS3 ZNF106 MAB21L1 GCM2 DEFB4B AQP8 HCFC1R1 CRKL INSM1 TNC DEFA4
TMEM255A SLC13A4 PTGES MOGAT1 TM6SF1 FAM111A CFLAR GFI1B ARSD SSUH2 DIO3 TCAP COL4A1 SHCBP1 DSN1 CDKN1A HS3ST2 SLC17A4 TTPAL CLDN3 PGLYRP4 ADCYAP1R1 TLR6 IMPG1 LPP
CREB1 ADAP2 SFRP5 GPR6 LMOD1 VWA1 NUMB PRSS3 SOX10 OVOL1 GCNT3 LYST CCDC69 TAAR3P HGSNAT EDDM3A MARCO APOBEC1 CLEC1B PRKCG PTAFR RSRC2 HSPG2 PSAT1 CCK
KPNA5 MED25 IFIT1 KNG1 RAPGEF1 LECT2 CTNS FRY CERS4 TLR3 NPAS2 ZSCAN2 CLEC2D TTF1 POFUT2 SIX2 CCL11 C1RL A2M PPP2R3A KIF20B NAV3 THRB ZNF407 SNN
PLA2G2E APBB1IP COL12A1 TIGAR HSPB3 COL9A3 L1CAM TRAF3IP2 CA9 EGFR REG3A GRHPR IFI16 KIF25 NR5A2 MFAP3L NR5A1 PRDX3 RGS9 WNT5A KRT5 MBL2 GABBR2 ALDH7A1 THBD
REL HOXD3 CASP8 PRMT2IP RYR2 MRGPRX2 ZFP30 GRIK3 ICAM1 LHCGR PPIG LCN1 CNMD KRT8 HNMT IL17RA MS4A4A INPP5D TXN2 INHBA WWOX CDK17 MEGF11 UPP1 ZBTB18
KHK IGF2 DOCK4 BAZ2A SCAF11 DDX43 PFDN4 SNAI1 HBP1 CD37 UBE3C NOG LMO1 FAM106B TGM5 CAMK4 ZNF155 CPLX3 TIMP3 PSG9 GARIN3 KCNA6 CDH1 KCNF1 CPVL
CTNNA2 CPA6 NEUROG3 SLC28A1 NR1D1 CCKAR GNAL EBI3 PEA15 SLC12A1 ABHD10 KAZALD1 ARHGAP44 TRPC6 ANO10 ZNF221 SERPIND1 SLC35E3 SEPTIN3 BCL2L11 ENTPD4 CELF5 GUCY2C SORBS3 LGR4
GLIPR1 RENBP KCNA3 APOE EEA1 MARK1 CRYBA4 HSPB2 DOCK1 TAS2R3 GAS1 MPDZ CDH5 JAKMIP2 SCGN NUP62CL TAC3 PRLHR ZFP37 IDS PVR GDAP1 PDE6B TINAG SLITRK3
NCOA6 FARSB THNSL1 TRDN NSUN7 ADGRG3 SETX ODAM MAGEC2 LRRN2 SH2B3 ZNF189 NDP PPM1E NRP1 KCNQ1 B3GAT1 LRRC2 CRYGA TGM1 CETP TTLL7 ANXA6 TPPP LMF1
DBP BACE2 BMP7 VNN2 SIGLEC11 RHOBTB3 WNT4 SLC22A3 KIR3DS1 SYN2 ATP1B4 ELSPBP1 DDX60 S100A5 GNS CST7 CDX1 GABRR1 PPFIBP1 TRIB1 KLHL11 ZNF254 SERPINB9 VASH2 SLC2A5
TACR1 LYRM1 ARAP3 KCNE3 RETN S1PR4 BDNF THSD4 KMT2C PTTG2 ELAC1 FRAS1 SLC6A6 SLC6A8 PHC3 COQ8A TNFRSF25 DMP1 TRHR IGFBP5 RND1 GNG13 MYL3 GAS8-AS1 SLC11A2
NMBR LPAR2 IL3 KIF18A LRRFIP1 RAVER2 LAMB3 ZNF639 GCA RAB8B CNTLN TMOD2 SERPINA6 SLC2A4 KIF21B SP140 CPPED1 TAS2R1 ASB11 CORT PDZK1IP1 ELF5 ZBP1 SLC6A15 EFNA2
CYP4F2 TMEM100 RASGRP1 SLCO2B1 PKLR TCN1 FER BST1 CD180 GJC2 AVIL SH2D1A SFPQ B4GALT1 SLC46A1 ZNF350 CLEC3A ZNF136 BTN3A3 ABCC9 RASSF2 CRCP ENG ASB16 GBGT1
SCG5 GNAO1 ADGRL2 XCL1 PIR ITIH2 ALDH3A1 SAA1 ABI3BP CTIF CKMT2 GLS TEX15 ANOS1 IL7 SELL CYP4F8 PZP DDOST PEX5L FETUB

Gene list: 18801183-SuppTable1
Study: PMID:18801183
Link: http://genesigdb.org/genesigdb/signaturedetail.jsp?signatureId=18801183-SuppTable1
